Gene set: AU565 (part 1 of 2)
Species: Homo sapiens
Database: Harmonizome dataset CCLE Cell Line Gene CNV Profiles
Set type: cell line
Association: gene-cell line associations by copy number variation of gene across cell lines
Measurement: copy number variation by microarray

High copy number (1353):
PPDPFL, SNAI2, CA5BP1, GCC1, FSCN3, PAX4, ARF5, MIR129-1, LEP, ZNF800, MIR592, IMPDH1, MIR593, PRRT4, LRRC4, SND1-IT1, HILPDA, METTL2B, GARIN1A, LINC01000, KCP, LOC100130705, ATP6V1F, IRF5, CALU,
OPN1SW, CCDC136, FLNC, GARIN1B, KPNA2, LINC00674, LOC440461, AMZ2, ZC2HC1A, IL7, PKIA, KRTAP4-1, KRTAP4-3, KRTAP4-2, KRTAP4-5, KRTAP4-4, KRTAP4-6, KRTAP9-1, KRTAP4-12, KRTAP4-11, OR11H12, C17orf58, BPTF, LOC286190, TRAM1,
LACTB2, XKR9, COL14A1, ZBTB10, ZNF704, LRRC69, SLC26A7, MIR4661, MRPS28, HEY1, STMN2, HAS2-AS1, HAS2, NCOA2, RIPK2, NBN, DECR1, CALB1, OSGIN2, MIR2053, MGC27345, RBM28, LINC00536, MMP16, DCAF4L2,
ZFHX4, HNF4G, ZFHX4-AS1, PEX2, DCAF7, TERF1, SBSPON, LOC100130301, CLXN, SLC22A13, SLC22A14, MYD88, OXSR1, ACAA1, DLEC1, JPH1, VILL, MIR26A1, PLCD1, UBE2W, LY96, TMEM70, ELOC, SNTB1, KRTAP9-2,
KRTAP9-4, KRTAP9-9, VWDE, FLJ39080, MIR2052, KRTAP9-8, KRTAP9-3, CSMD3, KRT33A, KRT34, KRTAP17-1, KRTAP16-1, KRT33B, TRPS1, CNBD1, NECAB1, MIR5708, TPD52, COLEC10, MAL2, ENPP2, PLXDC1, ARL5C, STAC2, FOXP2,
TNFRSF11B, CCN3, SND1, STAU2-AS1, RPL7, RDH10, MSC, GDAP1, MIR5681A, MIR5681B, PIP4P2, C8orf88, ZHX2, TBC1D31, SACK1A-AS1, DERL1, GRM8, LOC392232, MED30, SAMD12-AS1, MSL1, ANXA13, KLHL38, NTAQ1, FBXO32,
DEPTOR, LOC642426, STAU2, CACNB1, RPL19, SAMD12, DHX58, RAB5C, HSPB9, KAT2A, HCRT, GHDC, KCNH4, MTBP, TRPA1, LOC100132891, C8orf76, SACK1A, MIR4663, RARA, CDC6, ZHX1, ZHX1-C8orf76, ATAD2, NKIRAS2,
DNAJC7, CNP, SLC30A8, STAT5B, STAT5A, NR1D1, WIPF2, RAPGEFL1, CASC3, KRTAP4-9, OTUD6B, FOXN3-AS2, FOXN3-AS1, OR10G3, SALL2, OR10G2, CAVIN1, STAT3, ZNF385C, OR4E2, MRPL13, SH3GL1P2, FOXN3, GPR65, HISLA,
SPATA7, KCNK10, TRIP11, CATSPERB, TC2N, FBLN5, ADAMTSL3, MTLN, LOC100507334, MALL, NPHP1, HYAL6P, HYAL4, WASL, NDUFA5, IQUB, LMOD2, ASB15, EFCAB11, EXT1, POT1, KRTAP2-1, KRTAP2-4, KRTAP2-2, KRTAP2-3,
KRTAP1-1, KRTAP1-3, KRTAP1-5, KRTAP3-2, KRTAP3-3, KRT40, KRTAP3-1, KRT23, KRT39, TAS2R16, RNF148, RNF133, TTC8, PODXL, GALC, SLC13A1, METTL3, CYTOR, KCNB2, FBXL20, MED1, TDP1, LINC01148, TBC1D29P, LRRC37BP1,
KRTAP4-8, LOC400927, KRTAP4-7, GJD3, ZC3H14, UTP23, KRT14, KRT9, ODAD4, CORO6, TMEM74, PPP4R3A, ARMH4, TMEM229A, SPAM1, FLRT2, LOC154872, GPR37, GPR68, CCDC88C, RPS6KA5, KRT20, DGLUCY, SNORA11B, FEZF1,
FEZF1-AS1, CPA1, MIR335, MEST, CEP41, MESTIT1, CPA2, SSMEM1, CPA4, CPA5, EML5, KLF14, TSGA13, COPG2, LINC-PINT, MIR29A, MIR29B1, LINC00641, CHD8, SUPT16H, SNORD9, RPGRIP1, RAB2B, TOX4, SNORD8,
PCDH11X, TNS4, SMKR1, PTPRZ1, AASS, PSMC1, NRDE2, SLC35F4, LINC00642, LINC00974, KRT15, KRT13, KRT19, KRT37, KRT31, KRT36, KRT32, KRT35, LOC100505782, KRT38, KCNK13, TOP2A, PTPN21, EIF1, KRT17,
KRT16, KRT42P, KLHL10, ACLY, KLHL11, TP53I13, GIT1, ABHD15, ANKRD13B, EIF3H, MKLN1, THRA, DSCC1, ZNF219, TMEM253, OR5AU1, TAF2, KLHDC10, TMEM209, RNA5SP244, MIR183, MIR182, MIR96, UBE2H, NRF1,
KRT12, KRT10, KRT10-AS1, IGFBP4, HNRNPC, NDUFB9, MTSS1, OR4K13, MIR423, MIR3184, NSRP1, EFCAB5, CADPS2, UPRT, IL1RAPL2, CPD, GOSR1, ZPBP2, GAST, HAP1, NT5C3B, FKBP10, JUP, P3H4, OR4K17,
CSF3, MED24, GCNT7, RTF2, FAM209B, FAM209A, AURKA, CASS4, CSTF1, CDK12, RNASE13, TPPP2, NDRG2, RNASE7, RNASE8, ARHGEF40, WNT16, RNASE2, METTL17, SLC39A2, KRT28, RNASE1, OR6S1, KRT26, KRT25,
KRT222, KRT27, KRT24, TMIGD1, SLC6A4, BLMH, CPNE3, SSH2, CALM1, RNASE6, EDDM3B, EDDM3A, ANG, MIMS2, MC3R, ING3, TFAP2C, TSPAN12, NEUROD2, OR4K14, CPED1, ZC3HC1, FAM3C, RNASE11, RNASE12,
RNASE9, OR4K15, CCR7, PTGER2, WWP1, RMDN1, OR4L1, RPPH1, PARP2, EIF4A3, GAA, TTC7B, HAND1, SAP30L, MIR3141, PPP1R1B, SMARCE1, CBLN4, OR11G2, SNORD126, TTC5, CCNB1IP1, OR4N5, CRYBA1, LRRC3C,
GSDMA, PSMD3, CNGB3, CARD14, CTDSPL, RNASE10, PNP, DNAJB12, ANAPC16, SPOCK2, MIR4739, RAB22A, PTGDR, GPR137C, TXNDC16, RBM22, SYNPO, DCTN4, NID2, OR11H4, OR11H6, MIR3666, NDST1, CD74, ATP6V0D2,
LARP1, PSAP, VSIR, CNOT8, GEMIN5, DYDC2, DYDC1, MAT1A, PRXL2A, FAM114A2, MFAP3, SAP30L-AS1, GNAS, MIR4523, APCDD1L, APCDD1L-DT, KLHDC1, NEMF, KLHDC2, SLC7A13, NUFIP2, LRMDA, MYO18A, NR1D2, TEP1,
PIP4P1, APEX1, KLHL33, OSGEP, NMUR2, TCOF1, ENPP7, LGALS3BP, CANT1, ENGASE, MICU1, CHST3, DDIT4, ASCC1, RTRAF, RNASE4, C10orf105, RPS14, CDH23, MDFIC, FAXDC2, NPEPL1, STX16-NPEPL1, STX16, MIR296,
MIR298, GNAS-AS1, VAPB, MIR4676, TAOK1, KCND2, C1QTNF1-AS1, C1QTNF1, ORMDL3, MIR4732, MIR451B, MIR451A, MIR144, PIPOX, CBX8, NEUROG3, FAM241B, CBX2, CDX1, SLC6A7, ARSI, CAMK2A, SNORD4B, SNORD4A, TLCD1,
SNORD42B, SNORD42A, RPL23A, RAB34, VCL, PLAU, C10orf55, IL17B, AP3M1, MYOZ3, SEZ6, CBX4, TCAP, PNMT, STARD3, PLA2G12B, OIT3, TYSND1, AIFM2, SAR1A, MACROH2A2, GRPEL2, PCYOX1L, GRIA1, FBXO38,
GALNT10, MIR4756, LOC642361, DHRS13, FLOT2, RYR2, TIMP2, CEP295NL, RBM38, PMEPA1, MIR4532, DNAJC9-AS1, ANXA7, CFAP70, ZBP1, PCK1, MRPS16, DNAJC9, MSS51, RNF139, TYW2, PPP4R1L, ECD, NUDT13, FAM149B1,
CTCFL, P4HA1, ERAL1, KIF4B, CIMIP1, FAM222B, PHF12, PDGFRB, CSF1R, HMGXB3, TIGD6, SLC26A2, SUMO1P1, ADRB2, PROCA1, TRAF4, NEK8, NODAL, LRRC20, EIF4EBP2, MIR4325, PALD1, BMP7, TSPAN15, STMND1,
CAV2, CAV1, TES, FAM91A1, TFEC, ARHGEF37, AFAP1L1, CCDC40, ANKRD7, SPO11, MTRNR2L3, PPARGC1B, LSM8, SMIM3, ST7-OT3, ST7-AS2, MCU, WNT2, ASZ1, HTR4, FER1L6-AS1, GLUD1P3, BMS1P4, LINC00857, TMEM97,
IFT20, USP36, PFDN4, PPP3CB, USP54, TATDN1, MRPL22, SEBOX, MIR4723, VTN, VMA12, GSDMB, POFUT4, SEC24C, CHCHD1, TMEM254, SH3TC2, RAE1, TMEM254-AS1, ANXA11, ZNF503-AS2, ZNF503, ZNF503-AS1, COMTD1, VDAC2,
ABLIM3, CARMN, MIR143, MIR145, CSNK1A1, SDF2, SUPT6H, NPFFR1, PPA1, SLC36A1, SLC36A2, PGAP3, DOK5, FAT2, ZNF300, CTTNBP2, SLC36A3, ZSWIM8-AS1, NDST2, ZSWIM8, AGAP5, MYOZ1, SYNPO2L, CYP24A1, TMEM65,
AARD, PLAC9, RAD21, RAD21-AS1, MIR3610, FOXC1, SLC13A2, ST7-AS1, ST7-OT4, SARM1, POLDIP2, TNFAIP1, RBM24, ZCCHC24, PPIF, ZMIZ1-AS1, CAPZA2, L3MBTL1, MBL1P, SGK2, SFTPD, LOC100288974, IFT52, GTSF1L, MYBL2,
SRSF6, FER1L6, SPAG5-AS1, SPAG5, RSKR, ALDOC, BLTP2, CFTR, ZNF217, MIR548F3, CAMK2G, IKZF3, GPX3, ZNF300P1, CCDC69, GM2A, PDE6A, CAP2, FAM47C, ANXA6, DYNLT3, XK, CYBB, MIR1207, TBC1D16,
ACTR3C, HDGFL1, ST7, SPARC, DUSP13B, DUSP29, LINC00856, KAT6B, SAMD8, MAGEB16, TMEM47, GRB7, MIEN1, MIR4728, LINC00964, ZNF572, SQLE, FOXN1, PIGS, UNC119, CD24, CYTH1, LINC01281, DUSP21, KDM1B,
G3BP1, PI15, CRISPLD1, FAM8A1, GLRA1, TNIP1, SLC46A1, ZMIZ1, RNASE3, MIR1206, KCNMA1, DLG5-AS1, MIR548A1, RPS24, POLR3A, DLG5, ATOX1, PRL, ERBB2, FAM47B, CFAP47, FAM47A, OTC, MET, TPMT,
NHLRC1, DIPK2B, TOX2, RNASE2CP, NUP153, MOBP, SRPX, SNORD12C, SNORD12B, ZFAS1, SNORD12, DDX27, ZNFX1, STAU1, NBAT1, ID4, LINC01193, RNF144B, CENPQ, TLDC2, SAMHD1, SOX4, TRIB1, MBOAT1, PHYHIPL,
DNAJC12, RPGR, GPR34, GPR82, MAOB, NDP, FUNDC1, SLC25A38, KRABD4, MIR1205, LOC100130357, TBC1D7, SNORA6, SNORA62, RPSA, H2AP, XIRP1, GORASP1, TTC21A, CX3CR1, CCR8, GNG2, MID1IP1, ADK, WDR48,
FAM13C, MIR4639, MYLIP, LANCL3, PPP1R2C, MAOA, NYX, NSMCE2, LOC100132831, CSRNP1, GFOD1, CD83, MCUR1, NOL7, RANBP9, UBE2V1, PEDS1-UBE2V1, PEDS1, PCDHB3, PCDHB2, PCDHB1, IRGM, KCNB1, PCDHB13, PCDHB12,
PCDHB11, DEK, TSHZ2, DCLK3, EPM2AIP1, MROH8, SCARNA27, EEF1E1, RNF182, GMPR, PHACTR1, PTGIS, CASK, USP9X, DDX3X, BLOC1S5, EEF1E1-BLOC1S5, PIP5K1P1, KIR3DL1, TXNDC5, MAGED1, NUDT11, BCOR, MPC1L, MED14,
ATP6AP2, CXorf38, CHST7, ZNF674-AS1, EFHC2, PCDHB18P, PCDHB19P, PCDHB14, PCDHB15, BLOC1S5-TXNDC5, HIVEP1, SIRT5, TRERNA1, PCDHB16, SPATA2, PCDHB7, PCDHB8, PCDHB4, PCDHB5, PCDHAC2, CHRNB2, TRANK1, ADAR, ACVR2B-AS1, ACVR2B,
PCDHAC1, PCDHA12, PCDHA13, RNF114, RBL1, PORCN, SYP, SLC38A5, GPKOW, PRAF2, WDR45, FTSJ1, PLP2, PRICKLE3, TFE3, CCDC120, GRIPAP1, KCND1, OTUD5, UXT, UXT-AS1, CXXC1P1, EDN1, DSN1, MLH1,
SCN10A, DTNBP1, MAK, TMEM14B, TMEM14C, LRRFIP2, KCNN3, TP63, TFAP2A, TFAP2A-AS1, PRRG1, SACK1D, SYCP2L, GCM2, PPP1R16B, C6orf52, NUDT10, KDM6A, BMP15, XAGE5, GSPT2, SLC9A7, ZNF674, RP2, LINC01545,
TAF7, SLC25A2, WASHC5, RAB5IF, SLA2, TGIF2-RAB5IF, TGIF2, MYL9, NDRG3, SLC32A1, ACTR5, ATXN1, PCDHGB8P, SRC, PCDHGC3, PCDHGC4, PCDHGC5, SLC9A8, PCDHGA8, PCDHGA2, PCDHGA3, PCDHGA1, PCDHGA6, PCDHGA7, PCDHGA4,
PCDHGA5, PCDHGB2, PCDHGB1, PCDHGB7, PCDHGB6, PCDHGB5, PCDHGB4, PCDHGA11, PCDHGA12, PCDHGB3, PCDHGA10, PCDHGA9, PCDHB9, PCDHB10, PCDHB17P, PCDHB6, XYLB, EXOG, MTCL2, LOC100287792, NF1P2, MIR5689, LINC00518, GAGE12C, EBP,
GAGE1, GAGE6, WDR13, GLOD5, TBC1D25, WAS, GAGE12H, GAGE12B, GAGE12D, GAGE12E, GAGE12G, RBM3, SUV39H1, GAGE5, GAGE4, GAGE13, GAGE8, PAGE1, FOXP3, PPP1R3F, GAGE7, DGKK, GAGE12I, GAGE12J, GAGE12F,
PQBP1, GAGE2D, TIMM17B, ERAS, GAGE2E, GAGE2A, GAGE2B, GAGE2C, PIM2, SLC35A2, PCSK1N, MAGIX, CFP, ELK1, SNAI1, KIF13A, SBDS, TMEM248, LOC100505658, SLC35H1, CDH22, MMP9, CD40, DHX35, LOC729080,
CASC15, PCDH12, ADTRP, B4GALT5, ERVFRD-1, SMIM13, ZNF334, ZNF663P, OCSTAMP, ELMO2, MKRN7P, GCNT2, SPANXN5, ZNF41, TIMP1, FCHSD1, HDAC3, RELL2, ARAP3, MIR4769, ARAF, DIAPH1, SCN11A, ELOVL2, RPN2,
ASL, MANBAL, GHRH, CASC8, SCN5A, ELOVL2-AS1, GUSB, ARHGAP40, VKORC1L1, LINC00489, SHE, UBE2Q1, E2F3, ADIG, LOC493754, VSTM2L, SNORA22, CCT6A2P, PMS2P5, STAG3L2, GTF2IRD2, GNPDA1, NCF1, LINC00174, GTF2IRD1P1,
CCDC22, HDAC6, SSX5, CCNB3, AKAP4, GATA1, ZNF182, RNF14, YWHAEP1, ZNF680, ZNF107, RABGEF1, LOC641746, SLC13A3, TP53RK, SLC2A10, STAG3L4, PMS2P4, NNAT, BLCAP, LINC01005, TMEM170B, PAK1IP1, CEBPB, CRCP,
EIF6, SACK1C, MMP24, MIR548F5, NR0B1, INTS4P2, PCDH1, DELE1, GDF5, UQCC1, ZNF335, SPDYE7P, POU5F1B, NEDD9, SFTPA2, XAGE3, KCTD7, SYN1, JADE3, RGN, ZNF157, SNORA11C, PTPN1, TTI1, LOC441242,
TDRD10, CTNNBL1, LINC01270, CEP250, ARHGAP26, CASTOR2, NCF1C, GTF2IRD2B, RCC1L, ZNF138, ZNF117, ZNF273, ERV3-1, ZNF81, SHROOM4, PAGE4, CACNA1F, C20orf173, CLDN4, CLDN3, ABHD11, BICDL3P, VPS37D, METTL27, MIR4284,
ZNF727, LIMK1, TMEM270, PVT1, MLXIPL, TBL2, BCL7B, ELN, FZD9, BAZ1B, KIAA1755, LOC100287704, RPRD1B, CCT6A3P, ZNF679, BPI, PROCR, PCAT1, EDEM2, NSUN5P2, EIF4H, MIR590, SLC12A5, CDKAL1, MAGEB2,
MAGEB3, MAGEB1, MAGEB4, POM121, GTF2I, LAT2, RFC2, RPS27, DENND4B, SLC39A1, RAB13, JTB, CRTC2, CREB3L4, UBA1, INE1, USP11, CDK16, SMC1A, RBM10, NDUFB11, RIBC1, HSD17B10, KDM5C, TSPYL2,
GPR173, MIR3914-1, MIR3914-2, CCL26, RHBDD2, MIR4651, CCL24, SNORA14A, IL6R, GALNT17, TMEM120A, POR, SLC27A3, GATAD2B, SPRY4, NDFIP1, ILF2, NPR1, TGM2, SNAPIN, ZNF92, LBP, STAG3L1, TRIM74, TRIM73,
NSUN5P1, AAR2, MDH2, STYXL1, LTAP1, HAX1, UBAP2L, STAG3L3, NCF1B, ZNF630, USP27X-DT, USP27X, MIR502, MIR188, MIR501, MIR532, MIR362, MIR500A, MIR500B, MIR660, DNAJC30, STX1A, P2RY12, BUD23, FKBP6,
SPDYE5, POM121C, ZNF735, ZNF736, ZNF733P, ACSS2, MYH7B, MIR499A, MIR499B, NCOA5, TASL, GK, PPP4R3C, SRRM3, AQP10, ATP8B2, CLIP2, GSS, SSX8P, SSX7, IGSF10, MIR221, MIR222, IQSEC2, MIR5186,
AADACL2, HSPB1, YWHAG, SSC4D, CFAP141, TPM3, MIR190B, ZP3, INTS3, CHTOP, SSX1, SSX3, CLCN5, PMS2P3, NORAD, SNORA71C, SNORA71B, SNORA71A, SNORA71E, SNORA60, SNHG17, SNHG11, SNORA71D, EPB41L1, GTF2IRD1,
TAB3, VENTXP1, SCAND1

Low copy number (1784):
MIR4637, LOC100130744, ANKH, PTK2, OTULINL, OTULIN, ZNF254, SETD3, AGO2, ZNF826P, ZNF737, ZNF429, ZNF431, ZNF714, ZNF626, ZNF85, ZNF430, ZNF708, ZNF738, LINC00664, ZNF493, MIR1270, ZNF43, ZNF100, LOC641367,
TBR1, CIBAR1, CFAP418, PDP1, TSPYL5, CDH17, NT5DC2, RAD54B, PLEKHF2, MIR3150B, PTDSS1, LINC02906, GEM, MIR135A1, TMEM67, ESRP1, FLJ46284, MIR548AO, STAB1, RBM12B-AS1, DCSTAMP, NDUFAF6, UQCRB, RBM12B, ABRA,
SDC2, EMC2, TP53INP1, CIBAR1-DT, INTS8, OC90, MIR378D2, CCNE2, NISCH, LOC100500773, UQCC5, HAUS7, MTERF3, NEK1, WDR82, HAVCR1P1, GLYCTK, FSBP, LOC100288748, MIR3150A, SEMA3G, TNNC1, DPY19L4, BANP, LRP12,
CHRAC1, GOLGA2P9, ZNF724, ZNF675, ZNF728, ZNF91, ZNF681, ZNF99, ZNF726, ZNF208, ZNF98, ZNF729, ZNF257, ZNF676, HHLA1, CCDC85C, CCNK, HOXB-AS3, HOXB1, HOXB6, HOXB7, MIR10A, HOXB2, HOXB3, HOXB4,
HOXB5, HOXB8, FAM117A, SLC35B1, TAC4, FLJ45513, KAT7, LGI2, EIF3E, GRAMD4, CERK, ZFPM2, SVOP, DAO, CDH3, CDH1, ZNF492, RUNX1T1, LINC01298, RSPO2, TRIQK, MTUS1, HOXB13, PRAC2, PRAC1,
MIR3185, MIR196A1, HOXB9, APOBEC3A, PHB1, SGCA, H1-9P, PPP1R9B, COL1A1, PDK2, CACNA1G-AS1, EPN3, MYCBPAP, DLX4, SAMD14, SPATA20, TMEM92, EME1, LRRC59, ACSF2, RSAD1, CHAD, DLX3, MRPL27, ZNF438,
CBX1, MIR1203, SNX11, NFE2L1, NXPH3, EFR3A, CALCOCO2, GIP, ATP5MC1, SNF8, UBE2Z, CELSR1, CORO1C, SELPLG, TMEM119, FICD, ISCU, SART3, TRIO, DNAH1, PBRM1, GDF6, CPQ, RPSA2, PHOSPHO1,
FLJ40194, NGFR, ABCC3, XYLT2, MIR152, COPZ2, CDK5RAP3, PNPO, PRR15L, MECP2, DPYS, PXN, PLA2G1B, SIRT4, RAB35, PXN-AS1, RPLP0, BICDL1, MIR1178, PRKAB1, MSI1, DYNLL1, NRAV, GATC, SRSF9,
COX6A1, TRIAP1, ABI3, GNGT2, IGF2BP1, DHX40, TTLL6, SSH1, HRK, MIR4472-2, MRPL45P2, MYL4, LINC02875, NACA2, TBX4, TBX2, LOC284080, HEATR6, SCPEP1, MIR4737, COIL, MIR3614, MTVR2, TLK2, METTL2A
